Organism: Mus musculus
Source: Gene Ontology annotations
Aspect: biological process
Evidence codes: IDA direct assay; IEA electronic annotation; IMP mutant phenotype; ISO sequence orthology; ISS sequence or structural similarity

Genes annotated directly (14):
- Akirin2 (akirin 2): involved in, IMP PMID:26041538
- Cd81 (CD81 antigen): involved in, IMP PMID:23499492
- Ighg2a (immunoglobulin heavy constant gamma 2A): acts upstream of or within, IDA PMID:11854359
- Ighm (immunoglobulin heavy constant mu): acts upstream of or within, IDA PMID:10704460; IDA PMID:11854359; IDA (positively regulates B cell activation) PMID:8566034
- Il4 (interleukin 4): acts upstream of or within, IDA PMID:16129705; IDA (positively regulates B cell activation) PMID:8566034; IDA PMID:9798653
- Il6 (interleukin 6): involved in, ISO
- Nod2 (nucleotide-binding oligomerization domain containing 2): involved in, ISO
- Peli1 (pellino 1): acts upstream of or within, IMP PMID:19734906
- Sh3kbp1 (SH3-domain kinase binding protein 1): involved in, IEA; ISO
- Stat6 (signal transducer and activator of transcription 6): involved in, IEA
- Ticam1 (TIR domain containing adaptor molecule 1): acts upstream of or within, IMP (positively regulates B cell activation) PMID:12855817
- Tlr9 (toll-like receptor 9): involved in, ISS; IEA; ISO
- Tnfsf4 (tumor necrosis factor (ligand) superfamily, member 4): involved in, IDA PMID:9670042
- Tnip2 (TNFAIP3 interacting protein 2): involved in, IMP PMID:16633345

Further genes annotated to more specific terms (80):
Ada, Atad5, Atp11c, Bad, Bcl2, Bcl6, Bmi1, Btk, Card11, Cd27, Cd28, Cd320, Cd38, Cd40, Cd40lg, Cd74, Cdkn1a, Chrnb2, Clcf1, Ddrgk1, Ephb2, Exosc3, Exosc6, Gpr183, Hmces,
Ifng, Ighd, Il10, Il13, Il2, Il21, Il2rg, Il5, Il7, Inpp5d, Irs2, Kmt5b, Kmt5c, Mad2l2, Mef2c, Mif, Mlh1, Mmp14, Msh2, Nckap1l, Nfatc2, Nsd2, Pagr1a, Paxip1, Pcid2,
Pms2, Pnp, Ppp2r3c, Prdm1, Prlr, Ptprc, Rif1, Sash3, Shld1, Shld2, Shld3, Slc39a10, Spi1, Stat5a, Stat5b, Syk, Tbx21, Tcf3, Tfrc, Tgfb1, Tirap, Tlr4, Tnfrsf13c, Tnfrsf4, Tnfsf13,
Tnfsf13b, Trp53bp1, Vav3, Wnt3a, Xbp1

GO term: positive regulation of B cell activation
Any process that activates or increases the frequency, rate or extent of B cell activation.
Identifier: GO:0050871
Synonyms: positive regulation of B lymphocyte activation; positive regulation of B-cell activation; positive regulation of B-lymphocyte activation; up regulation of B cell activation; up-regulation of B cell activation; upregulation of B cell activation
Parent terms: is a regulation of B cell activation; is a positive regulation of lymphocyte activation
Regulates: positively regulates B cell activation
Child terms with annotated genes: positive regulation of B cell proliferation (49); B cell costimulation (4); positive regulation of B cell differentiation (21); positive regulation of isotype switching (31)
